Gene set: RRM1
Species: Homo sapiens
Database: Harmonizome dataset MSigDB Cancer Gene Co-expression Modules
Description: ribonucleotide reductase M1. This gene encodes one of two non-identical subunits that constitute ribonucleoside-diphosphate reductase, an enzyme essential for the production of deoxyribonucleotides prior to DNA synthesis in S phase of dividing cells. It is one of several genes located in the imprinted gene domain of 11p15.5, an important tumor-suppressor gene region. Alterations in this region have been associated with the Beckwith-Wiedemann syndrome, Wilms tumor, rhabdomyosarcoma, adrenocrotical carcinoma, and lung, ovarian, and breast cancer. This gene may play a role in malignancies and disease that involve this region. [provided by RefSeq, Jul 2008] (NCBI Entrez Gene Database, 6240)
Link: http://www.broadinstitute.org/gsea/msigdb/cards/MORF_RRM1
Set type: co-expressed gene
Association: gene-gene associations by co-expression of genes across collections of microarray samples
Measurement: gene expression by microarray or RNA-seq

Genes (171):
AFG3L2, ANP32A, ANP32E, ASPM, ATP5MC3, ATP5PF, ATP5PO, AURKA, AURKB, BAZ1B, BIRC5, BUB1, BUB1B, BUB3, CCNA2, CCNB2, CCT5, CCT6A, CDC20, CDCA8, CDK1, CENPE, CENPF, CENPM, CHAF1A,
CHCHD3, CHERP, CKS2, CS, DHFR, DLGAP5, DNAJC9, DNMT1, DTL, DTYMK, DUT, E2F8, EIF2S1, ESD, ESPL1, FANCI, FEN1, FH, FOXM1, G3BP2, GINS1, GINS2, GMNN, GNB1, GOT2,
GPN1, GTF2A2, H2AX, H2AZ1, HADH, HAT1, HCFC1, HDAC2, HDDC2, HMGB2, HMMR, HNRNPA2B1, HNRNPAB, HNRNPD, HNRNPM, HNRNPR, HNRNPU, HSPE1, IARS1, IMMT, KHDRBS1, KHSRP, KIF11, KIF14, KIF18B,
LBR, LMNB2, LRPPRC, LSM2, MAPRE1, MCM2, MCM3, MCM4, MCM5, MCM6, MCM7, MELK, METAP2, MFAP1, MKI67, MRPL35, MSH2, MT1JP, MTREX, NAE1, NASP, NDC80, NDUFB3, NONO, NSD2,
NUDC, NUDT1, NUP37, NUSAP1, PA2G4, PABPC4, PAICS, PARP1, PCCB, PCLAF, PCNA, PLK4, PMEL, POM121, PPM1G, PPP1CC, PRC1, PRIM1, PRKDC, PSMD14, PTGES3, R3HDM1, RACGAP1, RAD51AP1, RAD54L,
RAN, RFC3, RFC4, RMND5A, RRM1, RRM2, RUVBL2, SAFB, SERBP1, SHCBP1, SLBP, SMC1A, SMC2, SMC3, SMC4, SNRNP200, SNRPA, SNRPD1, SNRPG, SPAG5, SRRM1, SRSF1, SSBP1, SSRP1, STMN1,
TARS1, TCP1, TFDP1, TMPO, TOMM70, TOP2A, TRA2B, TTK, TUBA3C, TXNL4A, TYMS, UBE2C, USP1, USP14, VDAC1, VDAC2, VRK1, XPO1, XRCC5, YARS1, ZWINT
